Organism: Homo sapiens
Source: Harmonizome dataset GeneRIF Biological Term Annotations
Set type: biological term
Association: gene-biological term associations from literature-supported statements describing functions of genes
Measurement: association by literature curation

Genes (15):
- AHCYL1 (adenosylhomocysteinase like 1)
- OXSR1 (oxidative stress responsive kinase 1)
- PDZK1IP1 (PDZK1 interacting protein 1)
- SLC12A1 (solute carrier family 12 member 1)
- SLC12A2 (solute carrier family 12 member 2)
- SLC12A3 (solute carrier family 12 member 3)
- SLC12A4 (solute carrier family 12 member 4)
- SLC12A5 (solute carrier family 12 member 5)
- SLC12A6 (solute carrier family 12 member 6)
- SLC12A7 (solute carrier family 12 member 7)
- SLC12A8 (solute carrier family 12 member 8)
- SLC12A9 (solute carrier family 12 member 9)
- STK39 (serine/threonine kinase 39)
- WNK1 (WNK lysine deficient protein kinase 1)
- WNK3 (WNK lysine deficient protein kinase 3)

Gene list: cotransporters
